Organism: Mus musculus
Source: miEAA, miRTarBase mature

microRNAs (14):
- mmu-let-7b-5p
- mmu-miR-1193-3p
- mmu-miR-139-5p
- mmu-miR-1843a-5p
- mmu-miR-1967
- mmu-miR-3082-5p
- mmu-miR-324-3p
- mmu-miR-329-3p
- mmu-miR-362-3p
- mmu-miR-5099
- mmu-miR-5135
- mmu-miR-665-3p
- mmu-miR-692
- mmu-miR-709

microRNA set: Stx17
